Organism: Drosophila melanogaster
Source: Alliance of Genome Resources disease annotations
Evidence codes: IEA electronic annotation

Associated genes (3):
- put (punt): implicated via orthology, IEA based on Acvr2a (Mmu)
- rl (rolled): implicated via orthology, IEA based on Mapk1 (Mmu)
- Sox14 (Sox box protein 14): implicated via orthology, IEA based on Sox11 (Mmu)

Further genes annotated to more specific terms (2):
- CG4887 (uncharacterized protein)
- CG4896 (uncharacterized protein)

Disease: Weissenbacher-Zweymuller syndrome
An osteochondrodysplasia that results in shortened long bones and distinct facial abnormalities.
Identifier: DOID:4258
Synonyms: cleft palate 1; glossoptosis, micrognathia, and cleft palate; Piere-Robin syndrome; Pierre Robin's Sequence; Pierre Robin malformation; Pierre Robin Sequence
Parent terms: is a syndrome; is a osteochondrodysplasia; is a Jaw Abnormalities
Child terms with annotated genes: TARP syndrome (2)
